Organism: Homo sapiens
Source: Enrichr library Rare Diseases AutoRIF Gene Lists
Set type: genes associated with a disease
Resource: https://amp.pharm.mssm.edu/geneshot/

Genes (49):
- INA (internexin neuronal intermediate filament protein alpha)
- ERG (ETS transcription factor ERG)
- TPM3 (tropomyosin 3)
- TMEM70 (transmembrane protein 70)
- TBX1 (T-box transcription factor 1)
- TPM4 (tropomyosin 4)
- MINK1 (misshapen like kinase 1)
- KCNQ2 (potassium voltage-gated channel subfamily Q member 2)
- KCNQ5 (potassium voltage-gated channel subfamily Q member 5)
- CA2 (carbonic anhydrase 2)
- DERL1 (derlin 1)
- KCNE2 (potassium voltage-gated channel subfamily E regulatory subunit 2)
- HRAS (HRas proto-oncogene, GTPase)
- IK (IK cytokine)
- RYR2 (ryanodine receptor 2)
- KCNH2 (potassium voltage-gated channel subfamily H member 2)
- RYR3 (ryanodine receptor 3)
- CAV3 (caveolin 3)
- MYLK2 (myosin light chain kinase 2)
- PTS (6-pyruvoyltetrahydropterin synthase)
- BAD (BCL2 associated agonist of cell death)
- KCNQ1 (potassium voltage-gated channel subfamily Q member 1)
- MPZ (myelin protein zero)
- KCNH6 (potassium voltage-gated channel subfamily H member 6)
- NODAL (nodal growth differentiation factor)
- REN (renin)
- NAV1 (neuron navigator 1)
- MYC (MYC proto-oncogene, bHLH transcription factor)
- GLS (glutaminase)
- SGK1 (serum/glucocorticoid regulated kinase 1)
- ANK2 (ankyrin 2)
- RYR1 (ryanodine receptor 1)
- BOLL (boule RNA binding protein)
- SOX2 (SRY-box transcription factor 2)
- SCN5A (sodium voltage-gated channel alpha subunit 5)
- KCNQ4 (potassium voltage-gated channel subfamily Q member 4)
- MAL (mal, T cell differentiation protein (MAL blood group))
- BMP4 (bone morphogenetic protein 4)
- SCD (stearoyl-CoA desaturase)
- POLI (DNA polymerase iota)
- UBC (ubiquitin C)
- SCN4A (sodium voltage-gated channel alpha subunit 4)
- AKAP9 (A-kinase anchoring protein 9)
- TNNT2 (troponin T2, cardiac type)
- PIP (prolactin induced protein)
- HP (haptoglobin)
- MYH7 (myosin heavy chain 7)
- KCNE1 (potassium voltage-gated channel subfamily E regulatory subunit 1)
- KLF4 (KLF transcription factor 4)

Gene list: Long QT syndrome 1
